# squamous cell carcinoma

Organism: Xenopus tropicalis
Source: Alliance of Genome Resources disease annotations
Evidence codes: IEA electronic annotation

A carcinoma that derives from squamous epithelial cells.

Associated genes (45):
- anxa1 (annexin A1 gene 1): marker via orthology, IEA based on ANXA1 (Hsa)
- anxa1.3 (annexin A1 gene 3): marker via orthology, IEA based on ANXA1 (Hsa)
- bcl2 (B-cell CLL/lymphoma 2): marker via orthology, IEA based on Bcl2 (Rno)
- ccnd1 (cyclin D1): implicated via orthology, IEA based on CCND1 (Hsa)
- ccne1 (cyclin E1): marker via orthology, IEA based on CCNE1 (Hsa)
- cdkn1a (cyclin-dependent kinase inhibitor 1A): marker via orthology, IEA based on CDKN1A (Hsa)
- cdkn2b (cyclin-dependent kinase inhibitor 2B): marker via orthology, IEA based on CDKN2B (Hsa)
- cfh (complement factor H): marker via orthology, IEA based on CFH (Hsa)
- ctla4 (cytotoxic T-lymphocyte associated protein 4): implicated via orthology, IEA based on CTLA4 (Hsa)
- dusp1 (dual specificity phosphatase 1): marker via orthology, IEA based on DUSP1 (Hsa)
- egr1 (early growth response 1): marker via orthology, IEA based on EGR1 (Hsa)
- fgf7 (fibroblast growth factor 7): marker via orthology, IEA based on FGF7 (Hsa)
- fgfr2 (fibroblast growth factor receptor 2): marker via orthology, IEA based on FGFR2 (Hsa)
- fhit (fragile histidine triad): implicated via orthology, IEA based on FHIT (Hsa)
- hras (HRas proto-oncogene, GTPase): implicated via orthology, IEA based on HRAS (Hsa)
- ing1 (inhibitor of growth family member 1): implicated via orthology, IEA based on ING1 (Hsa)
- ing4 (inhibitor of growth family member 4): implicated via orthology, IEA based on YNG2 (Sce)
- ing5 (inhibitor of growth family member 5): implicated via orthology, IEA based on YNG2 (Sce)
- irak1 (interleukin 1 receptor associated kinase 1): implicated via orthology, IEA based on IRAK1 (Hsa)
- kmt2c (lysine methyltransferase 2C): implicated via orthology, IEA based on KMT2C (Hsa)
- LOC100490385 (glutathione S-transferase P 1): implicated via orthology, IEA based on GSTP1 (Hsa)
- LOC100497496 (coagulation factor XIII B chain): marker via orthology, IEA based on CFH (Hsa)
- LOC101730710 (glutathione S-transferase P 1): implicated via orthology, IEA based on GSTP1 (Hsa)
- lta4h (leukotriene A4 hydrolase): marker via orthology, IEA based on Lta4h (Rno)
- lzts1 (leucine zipper, putative tumor suppressor 1): implicated via orthology, IEA based on LZTS1 (Hsa)
- manf (mesencephalic astrocyte-derived neurotrophic factor): implicated via orthology, IEA based on MANF (Hsa)
- mmp2 (matrix metallopeptidase 2): marker via orthology, IEA based on MMP2 (Hsa)
- mmp9.2 (matrix metallopeptidase 9 gene 2): marker via orthology, IEA based on MMP9 (Hsa)
- mthfr (methylenetetrahydrofolate reductase (NAD(P)H)): implicated via orthology, IEA based on MTHFR (Hsa)
- nme2 (NME/NM23 nucleoside diphosphate kinase 2): marker via orthology, IEA based on NME1 (Hsa)
- oca2 (oculocutaneous albinism II): implicated via orthology, IEA based on OCA2 (Hsa)
- ripk1 (receptor interacting serine/threonine kinase 1): marker via orthology, IEA based on RIPK1 (Hsa)
- rpe65 (retinal pigment epithelium-specific protein 65kDa): marker via orthology, IEA based on RPE65 (Hsa)
- rspo1 (R-spondin 1): implicated via orthology, IEA based on RSPO1 (Hsa)
- sash1 (SAM and SH3 domain containing 1): implicated via orthology, IEA based on SASH1 (Hsa)
- sox2 (SRY-box 2): marker via orthology, IEA based on SOX2 (Hsa)
- stat3 (signal transducer and activator of transcription 3 gene 1): implicated via orthology, IEA based on STAT3 (Hsa)
- stat3.2 (signal transducer and activator of transcription 3, gene 2): implicated via orthology, IEA based on STAT3 (Hsa)
- svep1l (sushi, von Willebrand factor type A, EGF and pentraxin domain containing 1 like): marker via orthology, IEA based on CFH (Hsa)
- tlr9 (toll like receptor 9): marker via orthology, IEA based on TLR9 (Hsa)
- tp53 (tumor protein p53): marker via orthology, IEA based on TP53 (Hsa)
- vdr (vitamin D receptor): implicated via orthology, IEA based on VDR (Hsa)
- wwox (WW domain containing oxidoreductase): implicated via orthology, IEA based on WWOX (Hsa)
- xrcc5 (X-ray repair complementing defective repair in Chinese hamster cells 5): marker via orthology, IEA based on XRCC5 (Hsa)
- xrcc6 (X-ray repair complementing defective repair in Chinese hamster cells 6): marker via orthology, IEA based on XRCC6 (Hsa)

Further genes annotated to more specific terms (284):
abl1, acod1, acvr1b, ada, ada.2, adar, adipoq, agap2, akt1, aldh1a1, arid2, arpc1b, arpc5, atm, atp6v1c1, atrx, axin1, axin2, azin1, bap1, barhl2, bax, bcl10, bcl2l1, bhlhe41,
birc2, birc5, bmi1, bmp6, brca1, brca2, brinp2, brinp3, brip1, bsg, ca12, calr, camk2n1, camk2n2, casp8, cat, cat.2, cat.3, cav2, cblb, cbx2, cbx8, ccnd2, ccr2, cd82,
cdc25a, cdc25b, cdc25c, cdc73, cdh1, cdh3, cdk4, chaf1b, chrna5, chrna7, chrnb4, clptm1l, col14a1, csf1r, ctcf, ctnnb1, ctnnd1, cttn, cxcl2, cxcl8a, cxcl8a.2, cxcl8b.2, cxcr4, cycs, cyct,
cyp1a1, cyp1b1, cyp24a1, dab2ip, daxx, dcc, ddr1, ddr2, ddx5, dock6, dpp4, dusp6, e2f1, e2f3, efnb2, egfr, ehf, ehmt1, ehmt2, emx2, epb41l3, ephb4, erbb2, erbb3, erbb4,
ercc1, ercc6, ezh2, fanca, fancbl, fancc, fancf, fancg, fanci, fancl, fancm, fap, fat1, fes, fgf9, fgfr3, fgfr4, flt3, fmr1, fos, fosb, fosl1, fosl2, foxa1, foxl2,
foxp3, frx1l, frzb, fubp1, fxr1, fyn, gapdh, gja1, gpx1, gpx3, grb7, gsk3b, gstm1, gstt1, h2ac16, h2ax, h2ax.2, hgf, hoxb7, htra1, htra4, idh1, idh2, ifitm1, ifng,
il10, il13ra2, il1b, il6, il7r, jak2, jak3, jmjd6, jun, junb, jund, kat2b, kdm4c, kdm5b, kdm6a, kmt2d, knstrn, krt7, lamc2, LOC100486737, LOC100490728, LOC100491706, LOC100493406, LOC100494106, LOC100494615,
LOC100495359, LOC100495518, LOC101731511, LOC101734942, LOC105946938, LOC108644478, LOC116406716, LOC116409531, LOC116410450, map2k4, map3k1, mbd4, mcam, mcph1, met, mgmt, mhc1-uaa, mhc1-uba1.2, mhc1-uba12, mhc1-uba13, mhc1-uba13.3, mhc1-uba13.4, mhc1-uba16, mhc1-uba16.2, mhc1-uba16.3,
mhc1-uba2.2, mhc1-uba4, mhc1-uba5, mhc1-uba6, mhc1-uba7.6, mhc1-uca, mhc1-uda, mlh1, mmp14, msh2, mtus1, naip, naip.2, ncoa2, nf2, nlrp12, ogg1, pagr1, pbx3, pdpn, plcg1, pole, prdx2, prex2, ptch1,
pten, ptger2, ptgis, ptk2, ptpn13, ptprt, rad21, rad52, rela, rictor, runx1, runx2, runx3, serpine1, setd2, setd5, sftpb, skp2, slc16a10, slc1a5, slc3a2, slc7a11, slc7a5, smad3, smo,
socs1, sox30, spen, src, srsf1, srsf2, sult1a1, tap1, tap2, tert, tet2, tet3, tgfb2, tgfbr1, tgfbr2, timp2, tmbim6, tnf, tnfrsf10b, tnfrsf4, tp73, traf7, ttr, tymp, wnt11,
wt1, XB22062350, XB5769266, xdh, xpc, xpo1, xrcc1, ywhaq, zpbp2

Identifier: DOID:1749
Synonyms: epidermoid carcinoma; malignant squamous cell tumor; planocellular carcinoma; SCC; squamous carcinoma; squamous carcinomas
Parent terms: is a carcinoma; is a squamous cell neoplasm
Child terms with annotated genes: pharynx squamous cell carcinoma (3); malignant mesothelioma (27); vulva squamous cell carcinoma (4); laryngeal squamous cell carcinoma (23); skin squamous cell carcinoma (10); bladder squamous cell carcinoma (1); cervical squamous cell carcinoma (18); esophagus squamous cell carcinoma (116); lung squamous cell carcinoma (54); adenosquamous carcinoma (4); head and neck squamous cell carcinoma (63); basaloid squamous cell carcinoma (1); maxillary sinus squamous cell carcinoma (1); Aerodigestive Tract Squamous Cell Carcinoma (178)
